# Usher syndrome type 2A

Organism: Rattus norvegicus
Source: Rat Genome Database disease ontology annotations
Evidence codes: ISO sequence orthology; ISS sequence or structural similarity

An Usher syndrome type 2 characterized by moderate to severe sensorineural hearing loss, mainly affecting perception of high frequency sounds and progressive retinitis pigmentosa that has material basis in homozygous or compound heterozygous mutation in the USH2A gene on chromosome 1q41.

Genes annotated directly (4):
- Cdh23 (cadherin-related 23): ISO from ClinVar PMID:12075507
- Ush2a (usherin): ISO from OMIM; ISO from ClinVar PMID:10090909; ISO from ClinVar PMID:1022720; 8 more | susceptibility, ISO PMID:10729113; ISO PMID:9624053
- Ryr1 (ryanodine receptor 1): ISO from ClinVar PMID:25741868
- Pdzd7 (PDZ domain containing 7): ISO from CTD; ISO from OMIM; ISO from ClinVar PMID:20440071

Identifier: DOID:0110838
Synonyms: USH2A; Usher syndrome, type IIA
Parent terms: is a Usher syndrome type 2
